Organism: Homo sapiens
Source: MSigDB 2026.2.Hs, GO biological process

Members (94):
ADORA1 ADORA2A ATAD1 ATP1A2 CACNB4 CACNG2 CACNG3 CACNG4 CACNG5 CACNG7 CACNG8 CCL2 CCR2 CDK5 CLN3 CNIH2 CNIH3 DKK1 DRD1 DRD2 DRD3 DTNBP1 FXR1 GRIA1 GRIA2
GRIA3 GRIA4 GRID1 GRID2 GRIK1 GRIK2 GRIK3 GRIK4 GRIK5 GRIN1 GRIN2A GRIN2B GRIN2C GRIN2D GRIN3A GRIN3B GRM1 GRM2 GRM3 GRM4 GRM5 GRM6 GRM7 GRM8 HOMER1
HOMER2 HOMER3 HTR2A IQSEC2 KMO LRRK2 MAPK8IP2 MDGA2 MEF2C MIR142 NAPA NAPB NLGN1 NLGN2 NLGN3 NPS NR3C1 NRXN1 NTRK1 OPHN1 P2RX1 PLPPR4 PNOC PRKN PTK2B
RAB3GAP1 RELN RNF167 SHANK3 SLC17A6 SLC17A7 SLC17A8 SLC1A4 SLC38A2 STXBP1 SYT1 TNF TPRG1L TSHZ3 UCN UNC13A UNC13B UNC13C VPS54

Set: GOBP_SYNAPTIC_TRANSMISSION_GLUTAMATERGIC
synaptic transmission, glutamatergic
Exact source: GO:0035249
